Organism: Mus musculus
Source: DIANA-TarBase v9

Targets supported by HITS-CLIP (1):
- Anln (anillin, actin binding protein)

microRNA: mmu-miR-7002-5p
